# positive regulation of filamentous growth of a population of unicellular organisms

Organism: Saccharomyces cerevisiae S288C
Source: Gene Ontology annotations
Aspect: biological process
Evidence codes: IMP mutant phenotype

Any process that activates or increases the frequency, rate or extent of filamentous growth of a population of unicellular organisms.

Genes annotated directly (1):
- MEP2 (ammonium permease MEP2): involved in, IMP PMID:32069286

Further genes annotated to more specific terms (23):
ASH1, CDC42, ECM22, FLO8, GAL11, MIG1, MIG2, MSN1, MSS11, OPY2, PHD1, PHO23, RAS2, RGA1, RME1, RXT2, SAP30, SNF1, SNF2, SNF5, TEC1, UPC2, YTA7

Identifier: GO:1900430
Synonyms: up regulation of filamentous growth of a population of unicellular organisms; up-regulation of filamentous growth of a population of unicellular organisms; upregulation of filamentous growth of a population of unicellular organisms
Parent terms: is a positive regulation of filamentous growth; is a regulation of filamentous growth of a population of unicellular organisms
Regulates: positively regulates filamentous growth of a population of unicellular organisms
Child terms with annotated genes: positive regulation of growth of unicellular organism as a thread of attached cells (18); positive regulation of filamentous growth of a population of unicellular organisms in response to starvation (6)
